# NFATC2 (nuclear factor of activated T cells 2)

Organism: Homo sapiens
Source: ChEA3 tissue library, adipose
Content: genes co-expressed with the factor in samples of this tissue

Co-expressed genes (300):
RFX2, ETS2, TRIB1, CHD1, JMJD1C, UBE2CP3, SELE, SEMA4A, ALDH7A1P2, SOCS3, ADAMTS4, CSRNP1, SLC25A25, EMP1, KDM6B, PPP1R15B, CEMIP2, LONRF3, MCL1, NLRP3, RP11-16E23.4, NFATC1, MCTP1, EIF4EP1, ADAMTS9,
UPP1, PER2, DLC1, ARID5A, PDCL3P5, PDCD1, ARAP2, KLF4, TSC22D2, RPL3P6, MAP3K8, FOSB, ARHGAP26, RP5-916O11.3, IL6R, ANK2, MARK2P8, RP11-486B10.4, CD93, FNIP2, SON, PTPRE, SAMD4A, ETF1P2, RP11-86K22.1,
OTUD4, RALGAPA2, RPS16P5, SAMSN1, CYTH1, SLC2A3, DOCK8, SIK1, RP11-436M15.1, LETM2, INO80D, DOCK4, ELF2, RPL12P31, PCF11, HIVEP1, C11orf91, MAP3K14, CTD-2036J7.1, HIPK3, RP11-391L3.5, FOSL2, DUSP16, RP11-43D4.2, PIK3CG,
GPRC5A, KLF6, RP11-274J7.3, SLAMF1, USP36, ARHGAP15, ZNF460, AC073410.1, SIDT1, VAV3, SPTBN1, KLF10, WDFY4, KIF21B, GAS7, VNN3P, DOCK2, BRAF, NUP153, CREB5, PEBP1P3, RP11-392A14.9, PRKCH, RP11-107K17.2, CYTIP,
ZFP36, SPATA31G1, AKNA, LRRFIP1, ACSM6, RP11-367H5.8, C11orf96, RPS20P22, LONRF2, AGO3, PELI1, SMG1, THBD, HIPK1, CD69, TRA2B, JUNB, KBTBD2, RORA, KAT6A, DYRK1A, HIVEP2, RP11-745A24.1, SOX17, PELI2,
RP11-254B13.4, MACF1, RP11-631M6.3, SECISBP2, SIK3, MDM4, AC096921.2, NCOA1, CXCR4, SPATA13, PDE4B, CNOT6L, RPS20P15, AHNAK, SFPQ, C2CD4B, ZNF207, GPR132, RP11-293A21.2, FBXW4P1, SLC11A1, NR4A3, APOLD1, KMT2E, RP11-456P18.2,
GPCPD1, RASSF5, H3-3B, KDM7A, LIPN, ZBP1, MGAT4A, INPP4A, ATP5PDP4, PLSCR2, PRELID1P3, GPRC5D, RAPGEF4, NFKBID, ZNF655, FILIP1L, IGHV4-61, PLCB4, CH17-60O17.5, IGHV4-28, CTD-2024I7.1, RP11-571F15.2, GRHL1, RANBP2, SPAG9,
ITPR1, BMPR2, IGHV3-33, LYST, RELL1, ZFC3H1, FRMD4B, ATAD2B, EVA1C, FCAR, NIPBL, AKAP13, IL4R, RABGAP1L, TLL1, IGHV3-74, IGHA2, REL, FRYL, SLC25A44, SPRY1, WDFY2, CD300E, KLHL6, ITSN2,
IGKV1-33, IRF1, TREH, EML4, GVINP1, BRWD3, SIPA1L2, MAT2A, PLK3, PIM1, ADAM8, ADGRE2, MYC, RP11-120K18.3, KMT2C, ITK, CR2, PPP1R12B, RP11-6J24.3, LAX1, CFLAR, IGHV1-46, RP11-484L7.2, ZNF385D, AC006978.6,
SYNE2, ARID5B, PTGER4, BANF1P1, RGPD5, KCNA3, UBR4, DTHD1, ZNF800, RBBP6, ADAMTS1, IGKV3OR2-268, UBR5, AC005105.2, NR5A2, RP11-668G10.2, FCRL5, INPP5D, NFKBIZ, NRXN1, SPEN, SHROOM4, ADAM28, ZNF704, AC141272.1,
VPS13D, SIN3A, ZHX2, CBLB, IGLV3-19, ITGA9, AC002543.2, CNTRL, IGKV3-15, HBEGF, RP11-312B8.2, TNRC6C, LPP, FLT1, BCL2, UTRN, AC018463.4, RP11-320P11.1, IGLV3-21, CCSER1, PTPN2, CHD2, RP11-384A12.1, BHLHE40, ASXL1,
PPRC1, PRKCB, PDZRN4, BAZ2B, REV1, SYNE3, CLASP2, TMEM14EP, CDK17, DUSP1, RFX3, MED13, IGKV4-1, IGLC3, EGR3, JAK3, MMP19, ATXN7, RYR2, MYCBP2, NDUFA3P2, KDM3B, RAPGEF6, CPEB4, ASH1L
